Organism: Drosophila melanogaster
Source: Gene Ontology annotations
Aspect: biological process
Evidence codes: IMP mutant phenotype

Genes annotated directly (1):
- gb (genderblind): involved in, IMP PMID:17202478

GO term: glutamate secretion
The controlled release of glutamate by a cell. The glutamate is the most abundant excitatory neurotransmitter in the nervous system.
Identifier: GO:0014047
Parent terms: is a dicarboxylic acid transport; is a acidic amino acid transport; is a secretion by cell; is a nitrogen compound transport
